# Juvenile myelomonocytic leukemia

Organism: Homo sapiens
Source: Enrichr library Rare Diseases AutoRIF ARCHS4 Predictions
Set type: genes associated with a disease
Resource: https://amp.pharm.mssm.edu/geneshot/

Genes (200):
GRN, PREX1, ISY1-RAB43, THEMIS2, IGF2R, NRROS, CSF2RB, NOD2, TCIRG1, APBB1IP, MAN2B1, SECTM1, ARHGAP4, MPEG1, SBNO2, NCF2, STAT6, LRCH4, CTSS, LSP1, RNF19B, VSIR, LITAF, NCF4, NBEAL2,
PTK2B, SLC15A3, NADK, CD4, MGAT1, TMEM127, FMNL1, RHOG, TNIP1, PACS1, TLN1, RPS6KA1, LGALS9, GAK, NFAM1, ITGAX, PTPN6, SMAP2, RELT, PRKCD, TRIM25, EML3, CHST11, TLR8, CFP,
TBC1D2B, NCF1B, SUN2, EVI2B, ZDHHC18, UNC13D, PLCB2, HCK, APOBR, GNAI2, KDM2A, CCR1, DOCK8, DENND3, SIGLEC9, ARHGAP25, MAP3K3, SIRPA, UNC93B1, ADAM8, ELL, PBX2, IL4R, CYTH1, TEP1,
SHKBP1, ARAP1, LRRC25, FBRS, PPP1R18, EFHD2, LAPTM5, HLA-B, PPP1R9B, AKNA, STAT5B, ADGRE5, ABTB1, LILRB3, STAT5A, CTDSP1, HELZ2, MYO9B, HCLS1, DENND4B, OGFR, PIK3R5, PARVG, MYO1F, EHD1,
MCL1, ABCA7, XPO6, ARHGAP27, ANXA11, MAPKAPK2, GMIP, PPP6R1, TRAPPC10, PPM1M, PARP10, WIPF1, ADAR, ADGRE2, RELB, KHNYN, TLR4, TNFRSF1B, GPSM3, DOCK2, CHST15, WAS, PTAFR, LCP2, TYMP,
DOK3, EMILIN2, LCP1, SEPTIN9, FGR, GRK6, BCL3, ARHGEF2, STX11, LRP10, LYN, PIK3AP1, NLRC5, WDR81, MX2, FURIN, SPI1, IL6R, STK40, CRTC2, LILRB2, TFEB, PILRA, CSK, NFKB2,
SH3BP1, ITGAM, TRAPPC14, IL17RA, VASP, RAB35, ALOX5, HLA-E, TYK2, CORO1A, CD53, RIN3, OSCAR, ZNF710, CYTH4, KLF13, PIK3CD, EHBP1L1, NCKAP1L, DNM2, ADCY7, ARRB2, TGFB1, ARHGEF1, PLEKHO2,
STXBP2, MYO1G, TNFRSF14, ARHGAP30, CCDC88B, MSN, SIPA1, PARP14, GBP2, TLR2, AP5B1, NCF1, CDC42SE1, IL10RA, RAPGEF1, TAP1, ARHGAP45, AOAH, NCF1C, GRK2, TNFAIP2, PTPRJ, RASSF5, ELF4, HLA-A
